scrib
Danio rerio, FishEnrichr library GO Biological Process 2018

Set type: genes annotated to a Gene Ontology biological process

Genes (53):
arf1, arf4a, arf4b, arl4aa, arl4ab, arl4ca, arl4cb, cdc42l2, cux1a, cux1b, dennd1a, dennd1b, erbin, hook1, hsc70, hspa8, kxd1, mfsd2aa, mfsd2ab, mia2, mia3, pcdh15a, plekhj1, rab11fip3, rab7a,
rab9a, rab9b, ralbp1, rhoj, rhoq, rhov, si:ch1073-165f9, si:ch211-133l11, si:ch211-266g18, si:ch73-111k22, stx1a, stx1b, stx3a, stx4, stx6, syt5a, syt5b, syt6a, syt6b, trim23, vps26a, vps26b, wasa, wasb, wasla,
waslb, zgc:100918, zgc:110286
